NTNG1 (Homo sapiens): relations recorded in curated interaction databases

NTNG1 interacts with ADSL (BioGRID) [PMID 33961781]; AK4 (BioGRID) [PMID 33961781]; AMY1A (BioGRID) [PMID 33961781]; AMY1B (BioGRID) [PMID 33961781]; AMY1C (BioGRID) [PMID 33961781]; ARHGAP1 (BioGRID) [PMID 33961781]; ARL8A (BioGRID) [PMID 33961781]; ATL3 (BioGRID) [PMID 33961781]; BAIAP2L1 (BioGRID) [PMID 33961781]; BCAP31 (BioGRID) [PMID 33961781]; BPIFA1 (BioGRID) [PMID 33961781]; BTF3L4 (BioGRID) [PMID 33961781]; CDK2 (BioGRID) [PMID 33961781]; CKAP5 (BioGRID) [PMID 33961781]; CLPP (BioGRID) [PMID 33961781]; COQ9 (BioGRID) [PMID 33961781]; CYRIB (BioGRID) [PMID 33961781]; DIS3 (BioGRID) [PMID 33961781]; DNM1L (BioGRID) [PMID 33961781]; DUSP3 (BioGRID) [PMID 33961781]; ECPAS (BioGRID) [PMID 33961781]; EHD1 (BioGRID) [PMID 33961781]; EHD4 (BioGRID) [PMID 33961781]; ELAC2 (BioGRID) [PMID 33961781]; EPS8L2 (BioGRID) [PMID 33961781].
NTNG1 interacts with F11R (BioGRID) [PMID 33961781]; FAM162A (BioGRID) [PMID 33961781]; GAS6 (IntAct/BioGRID) [PMID 28514442]; GNL1 (BioGRID) [PMID 33961781]; GNPNAT1 (BioGRID) [PMID 33961781]; GSTK1 (BioGRID) [PMID 33961781]; HDHD5 (BioGRID) [PMID 33961781]; HDLBP (BioGRID) [PMID 33961781]; HGS (BioGRID) [PMID 33961781]; HSPA6 (IntAct/BioGRID) [PMID 28514442]; IST1 (BioGRID) [PMID 33961781]; KITLG (BioGRID) [PMID 33961781]; KLC2 (BioGRID) [PMID 33961781]; LETM1 (BioGRID) [PMID 33961781]; LIPF (BioGRID) [PMID 33961781]; LRRC4 (IntAct) [PMID 21946559]; LRRC4C (IntAct/BioGRID/HPRD) [PMID 14595443, 21946559]; MANF (BioGRID) [PMID 33961781]; MAP2K1 (BioGRID) [PMID 33961781]; MAP2K2 (BioGRID) [PMID 33961781]; MCTS1 (BioGRID) [PMID 33961781]; MUC5B (BioGRID) [PMID 33961781]; NAA10 (BioGRID) [PMID 33961781]; NAA50 (BioGRID) [PMID 33961781]; NAE1 (BioGRID) [PMID 33961781].
NTNG1 interacts with NARS1 (BioGRID) [PMID 33961781]; NCEH1 (BioGRID) [PMID 33961781]; NDRG1 (BioGRID) [PMID 33961781]; NDUFA12 (BioGRID) [PMID 33961781]; NMD3 (BioGRID) [PMID 33961781]; NOMO1 (BioGRID) [PMID 33961781]; NT5C2 (BioGRID) [PMID 33961781]; NUDT16L1 (BioGRID) [PMID 33961781]; OXSR1 (BioGRID) [PMID 33961781]; PBK (BioGRID) [PMID 33961781]; PGA4 (BioGRID) [PMID 33961781]; PICALM (BioGRID) [PMID 33961781]; POR (BioGRID) [PMID 33961781]; PPME1 (BioGRID) [PMID 33961781]; PPP2R5D (BioGRID) [PMID 33961781]; PPP4R1 (BioGRID) [PMID 33961781]; PRIM1 (BioGRID) [PMID 33961781]; PRPSAP2 (BioGRID) [PMID 33961781]; PSMF1 (BioGRID) [PMID 33961781]; PTPN1 (BioGRID) [PMID 33961781]; RAP1B (BioGRID) [PMID 33961781]; RECQL (BioGRID) [PMID 33961781]; RGPD2 (BioGRID) [PMID 33961781]; RHOA (BioGRID) [PMID 33961781]; RMDN1 (BioGRID) [PMID 33961781].
NTNG1 interacts with RPN1 (IntAct/BioGRID) [PMID 30021884]; RPUSD2 (BioGRID) [PMID 33961781]; SBDS (BioGRID) [PMID 33961781]; SH3GL1 (BioGRID) [PMID 33961781]; SNX1 (BioGRID) [PMID 33961781]; SNX12 (BioGRID) [PMID 33961781]; SNX2 (BioGRID) [PMID 33961781]; SNX3 (BioGRID) [PMID 33961781]; SNX5 (BioGRID) [PMID 33961781]; SNX6 (BioGRID) [PMID 33961781]; STK26 (BioGRID) [PMID 33961781]; TIGAR (BioGRID) [PMID 33961781]; TKFC (BioGRID) [PMID 33961781]; TLN1 (BioGRID) [PMID 33961781]; TOMM22 (BioGRID) [PMID 33961781]; TOMM34 (BioGRID) [PMID 33961781]; TPP2 (BioGRID) [PMID 33961781]; TRMT6 (BioGRID) [PMID 33961781]; TRNT1 (BioGRID) [PMID 33961781]; TSFM (BioGRID) [PMID 33961781]; TTC1 (BioGRID) [PMID 33961781]; TTLL12 (BioGRID) [PMID 33961781]; UBA5 (BioGRID) [PMID 33961781]; UBA6 (BioGRID) [PMID 33961781]; UBLCP1 (BioGRID) [PMID 33961781].
NTNG1 interacts with USO1 (BioGRID) [PMID 33961781]; VAMP2 (BioGRID) [PMID 33961781]; VPS26A (BioGRID) [PMID 33961781]; WASF2 (BioGRID) [PMID 33961781]; YRDC (BioGRID) [PMID 33961781].